Organism: Homo sapiens
Source: miEAA, miRPathDB Reactome mature

microRNAs (3):
hsa-miR-1287-5p, hsa-miR-6816-3p, hsa-miR-8080

microRNA set: Glucagon-like Peptide-1 (GLP1) regulates insulin secretion
